Organism: Homo sapiens
Source: Harmonizome dataset Pathway Commons Protein-Protein Interactions
Set type: interacting protein
Association: protein-protein associations from low-throughput or high-throughput protein-protein interaction data
Measurement: association by data aggregation

Genes (183):
BAG5, ERC1, TRIM27, RIBC2, PCM1, PLEKHA5, MPDZ, UBC, PDZD11, MAGI1, SIPA1L2, STXBP4, TNNT1, SMNDC1, BARD1, ZFC3H1, CPAP, AGL, LIMD1, CDC20, ANAPC1, AKAP17A, XRCC6, TRIM37, PAK4,
AMOT, TCEANC, CEP85, UTP14A, MOB1A, MCM10, DTNA, APEX2, POGZ, MIA3, MPHOSPH9, APC, CDC27, CDK1, TSPYL4, PKP4, CHD3, FAT1, CTNNB1, CCDC85C, H2AZ2, ZNF646, PLK1, PPP1R13B, BAG2,
AURKB, TANC2, CBX5, ELOA, H3-4, CSPP1, TBKBP1, GPKOW, ANAPC5, CCP110, SIPA1L1, EZH2, RASAL2, NIN, EIF5B, LATS2, TCHP, ZNF426, CCDC33, H4C6, NME7, AMOTL2, AMOTL1, CBX3, ENTR1,
NUP160, CEP250, RGS2, AMER1, TJP1, PARD3, LIN7C, PTPN14, CCDC88C, ZNF250, NOTCH1, FAM107A, TUBGCP4, ZNF417, CHAF1B, TP53BP2, AJUBA, C2orf69, EWSR1, CGN, MAD1L1, ZBED4, RBM15, OFD1, DCTN5,
KPNA3, CEP89, PLEKHG1, KPNA4, TUT4, PRKACA, KAT7, RADIL, SH3BP5L, ALMS1, FMN1, CHAF1A, CEP192, SIPA1L3, TBK1, ZFHX3, PLEKHA1, H2AC4, TJP2, CYLD, CDK11A, SEC16A, NOTCH2, EIF4ENIF1, YJU2B,
MBIP, GIGYF1, SSX2IP, FUBP3, PPFIA1, ECPAS, USP54, CBY2, LZTS2, AURKA, H2BC7, ADNP, CBX1, INTS1, CNTROB, H2AC7, BRCA1, PPFIBP1, JUNB, TUBG1, SORBS1, KIAA1549, SYT17, SIRT7, CCDC77,
ANAPC2, CCDC148, KIAA1671, NLN, ADNP2, PATJ, CHD4, PTPN13, TRIM28, PALS1, RCOR3, CHAMP1, PLEKHA7, CEP295, FZR1, H2BC3, CDK11B, CPVL, CLEC1B, NCKAP5L, ACP2, CEP72, LRSAM1, MIPOL1, GRIP1,
JCAD, PHLDB2, SSH1, GCC1, KANSL1, SPICE1, TNRC6B, SMARCA4

Gene set: NINL
ninein-like.  (NCBI Entrez Gene Database, 22981)
Link: http://www.ncbi.nlm.nih.gov/gene/22981
